Organism: Sus scrofa
Source: Gene Ontology annotations
Aspect: molecular function
Evidence codes: IEA electronic annotation

Genes annotated directly (2):
- FAHD1: enables, IEA
- FAHD2A (fumarylacetoacetate hydrolase domain containing 2A): enables, IEA

GO term: oxaloacetate tautomerase activity
Catalysis of the reaction: oxaloacetate = enol-oxaloacetate.
Identifier: GO:0050163
Parent terms: is a intramolecular oxidoreductase activity, interconverting keto- and enol-groups
